# ethanolaminephosphotransferase activity

Organism: Gallus gallus
Source: Gene Ontology annotations
Aspect: molecular function
Evidence codes: IBA biological aspect of ancestor; IEA electronic annotation; ISS sequence or structural similarity

Catalysis of the reaction: CDP-ethanolamine + 1,2-diacylglycerol = CMP + a phosphatidylethanolamine.

Genes annotated directly (3):
- CEPT1 (choline/ethanolamine phosphotransferase 1): enables, IEA; IBA; ISS
- SELENOI2 (selenoprotein I 2): enables, IEA; IBA
- SELENOI (selenoprotein I): enables, IEA; IBA

Identifier: GO:0004307
Parent terms: is a CDP-alcohol phosphatidyltransferase activity
